Organism: Homo sapiens
Source: Probes & Drugs

Targets (6):
- CYP1A2 (cytochrome P450 family 1 subfamily A member 2): biochemical pActivity 5.1
- CYP2C19 (cytochrome P450 family 2 subfamily C member 19): biochemical pActivity 4.95
- CYP2C9 (cytochrome P450 family 2 subfamily C member 9): biochemical pActivity 5.6
- CYP2D6 (cytochrome P450 family 2 subfamily D member 6 (gene/pseudogene)): biochemical pActivity 4.8
- CYP3A4 (cytochrome P450 family 3 subfamily A member 4): biochemical pActivity 7.0
- LEF: biochemical pActivity 5.0

Compound: PD227561
